GO term: fusome organization
Species: Drosophila melanogaster
Database: Gene Ontology annotations
Description: A process that is carried out at the cellular level which results in the assembly, arrangement of constituent parts, or disassembly of the fusome, a large intracellular spectrin-rich structure found in insect germline cells and mammalian hematopoietic cells.
Identifier: GO:0045478
Synonyms: fusome organisation
Parent terms: is a organelle organization; is a cellular process involved in reproduction in multicellular organism
Child terms with annotated genes: ovarian fusome organization (17); testicular fusome organization (1)
Aspect: biological process
Evidence codes: IMP mutant phenotype; TAS traceable author statement

Genes annotated directly (8):
- alpha-Spec (alpha Spectrin): involved in, TAS PMID:10370240
- bam (bag of marbles): involved in, IMP PMID:7555720
- del (deadlock): involved in, IMP PMID:16616913
- Dhc64C (Dynein heavy chain 64C): involved in, TAS PMID:10370240
- hts (hu li tai shao): involved in, TAS PMID:10370240; TAS PMID:7555720
- Klp61F (Kinesin-like protein at 61F): involved in, IMP PMID:10469596
- Lis-1 (Lissencephaly-1): involved in, IMP PMID:10498683
- Rab11 (Rab11): involved in, IMP PMID:18355804

Further genes annotated to more specific terms (12):
- Act42A (Actin 42A)
- Act57B (Actin 57B)
- Act5C (Actin 5C)
- Act87E (Actin 87E)
- asp (abnormal spindle)
- Btk (Bruton tyrosine kinase)
- chb (chromosome bows)
- cuff (cutoff)
- kel (kelch)
- nclb (no child left behind)
- otu (ovarian tumor)
- Src64B (Src oncogene at 64B)
